phosphatidylinositol phospholipase C activity
Homo sapiens, Harmonizome dataset GO Molecular Function Annotations 2025

Catalysis of the reaction: 1-phosphatidyl-1D-myo-inositol 4,5-bisphosphate + H(2)O = 1,2-diacylglycerol + 1D-myo-inositol 1,4,5-trisphosphate + H(+). (Gene Ontology, GO_0004435)

Link: http://amigo.geneontology.org/amigo/term/GO:0004435
Set type: molecular function
Association: gene-molecular function associations from curated gene annotations
Measurement: association by literature curation

Genes (25):
PLCL2, CHRM1, PLCE1, PLCB1, PLCB3, PLCZ1, PLCH1, PLCG2, PLCH2, EDNRA, BDKRB2, CHRM5, PLCD3, PLCD1, PLCG1, PLCL1, CHRM3, PLCB2, CASR, CCL5, F2RL2, PLCD4, CCR1, PLCB4, CCR5
